rDNA heterochromatin
Xenopus laevis, Gene Ontology annotations

A region of heterochromatin located at the rDNA repeats in a chromosome.

Identifier: GO:0033553
Synonyms: ribosomal DNA heterochromatin
Parent terms: is a heterochromatin
Aspect: cellular component
Evidence codes: ISS sequence or structural similarity

Genes annotated directly (1):
- baz2a.L (bromodomain adjacent to zinc finger domain 2A L homeolog): located in, ISS
